# OTX2 (orthodenticle homeobox 2)

Organism: Homo sapiens
Source: ChEA3 tissue library, osteoblast
Content: genes co-expressed with the factor in samples of this tissue

Co-expressed genes (300):
IGLL1, CNGA2, IGKV4-1, RP11-167P22.5, RP11-234B24.5, RP11-98L5.4, SLC25A1P3, GAGE2E, CECR2, MPPED1, SLC32A1, TLX3, MTCYBP15, KCNC1, GOT1L1, OR10G3, GAGE2A, UNC45B, RYR1, AC144838.2, OR4K3, OR5D3, RP11-261B23.2, RP11-361M10.4, TRIM53BP,
AMBN, ANTXRLP1, IGLV11-55, CCL14, DPYSL5, RP11-296L22.7, FEV, TBC1D3P7, CACNA1S, UGT8, IGLL5, MAGEB1, FREM2, DMP1, PLAC8, SEMA6B, ABCC8, ADGRG5, AQP2, TRIM72, CT45A5, ERBB3, KCNK5, TDRD15, PDCD1,
MUC2, OTOG, ACTRT2, GUSBP10, RP11-388M20.7, MAGEC1, NOS2, KSR2, CH17-248H7.3, TPH1, CCL24, SPTB, CCDC150, REXO1L12P, KRTAP12-2, MSRB1P1, ADD2, ARHGAP11B, SSTR3, GGA2, FBN3, SLC6A16, AKAP8P1, PGLYRP2, FOXN4,
RUFY4, SLC29A4, SRMP1, GPR50, OR56A4, TCP11X2, FRMPD1, SORL1, ACTRT1, SPAG6, RNF157, NAT8B, DHRS2, SCN4A, IGLC2, PPP1R1A, DDX39AP1, ACTN2, MROH4P, RP11-96L14.8, FCER1A, MYH6, CST9L, C2CD3, TUBBP5,
NXF2, TRGC1, KRT18P67, XKR7, DCAF8L1, BARHL2, RAB11FIP4, SBK1, CFC1, ADGRV1, AC008069.2, KLK6, UGT2B4, CD34, KLC3, ESRRB, TRIM43, USP49, ZNRF4, BTNL9, OVOS2P, IGHE, PGCKA1, CDH7, CUX2,
TRIM58, PDE1B, MAP4K1, PRSS33, L2HGDH, SPEM1, CAPN11, OPRD1, USP17L22, RPS6KA5, CES3, LAMC3, SRCIN1, HMCN2, CDC42BPG, SLC24A5, ZAN, SPATA46, MYO1A, MAGEA2, HAP1, RP4-631H13.5, SLC4A5, PRRG4, ZNF652P1,
ASGR2, MAST1, FOXN1, EPHA10, RP11-342M1.7, MUC22, TCAM1P, DLGAP3, LL0XNC01-16G2.1, SLITRK5, FLT3, ATCAY, ACTL6B, DNAH9, SGSM1, TMC8, IGHV3OR16-13, MUC3A, ONECUT1, GPR142, AC079355.1, PHB1P4, RP11-203F10.1, RP11-497J7.4, AMHR2,
PTK6, CLEC4G, NPBWR1, CH17-223I5.1, CT45A2, CT45A8, CTD-2343P13.1, KRT8P30, OR10AK1P, OR2B4P, OR3A4P, PHOX2B, RP11-75N20.2, RP6-29D12.2, SETP15, UBQLN1P1, ZNF70P1, AC073143.1, AC079776.6, AC093698.4, AC105443.2, AC113618.2, AC130464.1, AC134915.1, AC144838.3,
AF146191.8, AF238378.7, AFM, AGGF1P7, AL133247.3, ARL2BPP7, ACNATP, BIRC8, BMI1P1, CABP2, CARTPT, CCT4P1, CH17-118O6.4, CHEK2P3, CLEC6A, CLRN2, CTB-23I7.2, CTC-457E21.7, CYP2AC1P, CYP4F10P, DUX4L8, ELK2AP, ELL2P2, ELL2P3, EXOGP1,
FGF3, GHC-1077H7.2, GU182343.1, GZMOP, HBBP1, IGHV4-61, IGKV2-18, IGKV2D-29, IGKV3D-11, IGKV3OR2-5, IGLJ5, IGLV2-11, IGLV3-24, JKAMPP1, KB-1247B1.1, KRT8P37, KRTAP21-3, KRTAP6-3, KRTAP9-2, LARP7P4, LCE1A, LL0XNC01-177E8.2, LL22NC03-23C6.15, LSM6P2, LY6G6F,
LYPLA1P1, LYZL4, MAGEB5, MARK2P13, MAS1L, MBD3L1, MED28P8, MTCO2P5, MTND3P9, NEFMP1, OBP2B, OR10D4P, OR10S1, OR12D1, OR13K1P, OR2G1P, OR2H1, OR4C1P, OR4C9P, OR4E2, OR4K16P, OR51A9P, OR52J1P, OR52N5, OR5AN1,
OR5AR1, OR6C71P, OR6K2, OR7E10P, OR7E140P, OR7G2, OR8C1P, OR8I4P, OR9G3P, PABPC1L2B, PEBP1P3, PGBD4P6, PLA2G12AP2, POLR2LP1, PRAMEF32P, PRAMEF5, PRM2, PYY3, RAC1P7, RBM43P1, RP1-154J13.3, RP1-203C2.4, RP1-20I3.3, RP1-298M8.1, RP11-1082I11.2
